cellular response to X-ray (GO:0071481)
Rattus norvegicus, miEAA, GO Annotations indirect mature

microRNAs (3):
- rno-miR-16-5p
- rno-miR-29a-3p
- rno-miR-98-5p
